microRNA set: Diseases associated with visual transduction
Species: Homo sapiens
Database: miEAA, miRPathDB Reactome mature

microRNAs (2):
hsa-miR-143-3p, hsa-miR-335-5p
